Organism: Homo sapiens
Source: miEAA, miRPathDB GO Biological process mature

microRNAs (23):
- hsa-miR-140-5p
- hsa-miR-125a-5p
- hsa-miR-18a-5p
- hsa-miR-200b-3p
- hsa-miR-130a-3p
- hsa-miR-663a
- hsa-miR-3151-5p
- hsa-miR-22-3p
- hsa-miR-27a-3p
- hsa-miR-574-3p
- hsa-miR-34c-5p
- hsa-miR-15b-5p
- hsa-miR-145-5p
- hsa-miR-34b-5p
- hsa-miR-16-5p
- hsa-miR-203a-3p
- hsa-miR-185-5p
- hsa-miR-20a-5p
- hsa-miR-34a-5p
- hsa-miR-15a-5p
- hsa-miR-590-5p
- hsa-miR-449a
- hsa-miR-199a-5p

microRNA set: negative regulation of transforming growth factor beta receptor signaling pathway
